C3HC4-type RING finger domain binding
Mus musculus, Gene Ontology annotations

Binding to a C3HC4-type zinc finger domain of a protein. The C3HC4-type zinc finger is a variant of RING finger, is a cysteine-rich domain of 40 to 60 residues that coordinates two zinc ions, and has the consensus sequence: C-X2-C-X(9-39)-C-X(1-3)-H-X(2-3)-C-X2-C-X(4-48)-C-X2-C, where X is any amino acid. Many proteins containing a C3HC4-type RING finger play a key role in the ubiquitination pathway.

Identifier: GO:0055131
Parent terms: is a protein domain specific binding
Aspect: molecular function
Evidence codes: IEA electronic annotation; ISO sequence orthology

Genes annotated directly (5):
- Dnaja1 (DnaJ heat shock protein family (Hsp40) member A1): enables, IEA; ISO
- Hspa1a (heat shock protein family A (Hsp70) member 1A): enables, ISO
- Hspa1b (heat shock protein family A (Hsp70) member 1B): enables, ISO
- Hspa8 (heat shock protein family A (Hsp70) member 8): enables, ISO
- Pink1 (PTEN induced putative kinase 1): enables, IEA; ISO
